DESMETHYLSERTRALINE
Homo sapiens, Probes & Drugs

Targets (12):
- ADRA2A (adrenoceptor alpha 2A): biochemical pActivity 5.11
- CHRM3 (cholinergic receptor muscarinic 3): biochemical pActivity 5.46
- SLC6A3 (solute carrier family 6 member 3): biochemical pActivity 6.89
- SLC6A4 (solute carrier family 6 member 4): biochemical pActivity 8.43
- CHRM2 (cholinergic receptor muscarinic 2): biochemical pActivity 5.66
- ADRA1A (adrenoceptor alpha 1A): biochemical pActivity 5.92
- CHRM4 (cholinergic receptor muscarinic 4): biochemical pActivity 5.51
- CHRM1 (cholinergic receptor muscarinic 1): biochemical pActivity 5.78
- CHRM5 (cholinergic receptor muscarinic 5): biochemical pActivity 5.42
- HRH1 (histamine receptor H1): biochemical pActivity 5.05
- HTR2C (5-hydroxytryptamine receptor 2C): biochemical pActivity 5.32
- SLC6A2 (solute carrier family 6 member 2): biochemical pActivity 6.09
